Set: asthma
Species: Homo sapiens
Database: Harmonizome dataset GWASdb SNP-Phenotype Associations
Description: A chronic respiratory disease manifested as difficulty breathing due to the narrowing of bronchial passageways.. Tendency of the smooth muscle of the tracheobronchial tree to contract more intensely in response to a given stimulus than it does in the response seen in normal individuals. This condition is present in virtually all symptomatic patients with asthma. The most prominent manifestation of this smooth muscle contraction is a decrease in airway caliber that can be readily measured in the pulmonary function laboratory.|A form of bronchial disorder with three distinct components: airway hyper-responsiveness (RESPIRATORY HYPERSENSITIVITY), airway INFLAMMATION, and intermittent AIRWAY OBSTRUCTION. It is characterized by spasmodic contraction of airway smooth muscle, WHEEZING, and dyspnea (DYSPNEA, PAROXYSMAL).|A bronchial disease that is characterized by chronic inflammation and narrowing of the airways, which is caused by a combination of environmental and genetic factors resulting in recurring periods of wheezing (a whistling sound while breathing), chest tightness, shortness of breath, mucus production and coughing. The symptoms appear due to a variety of triggers such as allergens, irritants, respiratory infections, weather changes, excercise, stress, reflux disease, medications, foods and emotional anxiety. (Experimental Factor Ontology, EFO_0000270)
Link: http://jjwanglab.org/gwasdb/gwasdb2/gwasdb2/go_trait/HP:0002099
Set type: phenotype
Association: gene-phenotype associations by manual GWAS curation
Measurement: genetic association by data aggregation from genome-wide association and other genetic association studies

Genes (451):
IL33R, IL23R, HLA-DQA1, LPP, IL18RAP, EPDR1, PROC, IL18R1, SLC9A4, ATG16L1, BLTP1, NOD2, ZPBP2, GSDMB, NOTCH4, IKZF3, SLC9A2, CRP, ATXN2, IL1R1, SH2B3, CARINH, GPR65, IL36R, NKX2-3,
ETS1, PBX2, TAGAP, TSBP1, EIF3E, DUXA, ORMDL3, CHI3L1, LACC1, LOC100505718, CRB1, PUS10, SLC30A8, GSDMA, CEP43, MST1, STAT3, IL33, AKAP6, CDK2, STARD3, HLA-DPA1, TNFSF15, PTPN2, BACH2,
HNMT, ZMIZ1, CDKAL1, ITLN1, NRG1, ICOSLG, RAD50, MMEL1, SMAD3, PYHIN1, PSMD3, ICOS, PLEK, LPIN2, ARHGAP31, PGAP3, ANTXR1, IL2RB, WDR36, MED24, IL6R, ATPAF1, PDE11A, PDE4D, WNT2,
CCHCR1, UBE2QL1, HPSE2, NAV2, ABI3BP, GAB1, PSAP, RORA, IL13, ERBB2, FLCN, DENND1B, SLC22A5, PPP1R12B, EPHA5, SLC4A4, TCAP, BTNL2, KLHL5, NEDD4L, PRKG1, SRP9, DDX39B, LRRC3C, TIMP2,
ATRNL1, CHRNA2, LRP2BP, ABCC4, BOC, SEMA5A, TAP2, CRIM1, KCNQ5, PADI2, PNMT, ATP8B1, KCNG4, LOC643542, MAGI2, PCNX2, PDZRN4, EEIG2, HIVEP3, ATP11AUN, ATG3, AGFG1, TMEM132B, NOS2, NR1I2,
PLA1A, CAMTA1, KIAA0825, PXYLP1, OXR1, CDH17, LOC100287329, GJA1, TNXB, STARD13, DCLK1, ALK, DPP10, SORCS1, CDHR3, SLC22A23, ERBB3, RIMS1, SOCS6, KCNQ1, ADRA1B, GALNT14, DNAJC1, ACO1, ZNF665,
MKLN1, IGHMBP2, NFATC1, PGM2, ACE, SPATS2L, SLC12A1, IGSF3, KANK1, CDH13, WDR27, NFIA, EFCAB6, CTNNA3, ANKS3, G2E3, GRM5, VMP1, TMEM61, SLC5A7, TSHR, ZNF804B, MYO7B, NRG3, PRKCQ,
SLC24A2, GNA13, ROBO2, WDR25, PLAAT5, SNTG2, TLN1, ZNF71, SYNPO2, MAVS, MACROD2, PTPRU, PTPRN2, COL22A1, CPS1, UNC79, XPR1, DLGAP1, AKAP12, ZMYND8, TSNARE1, CSMD1, HLA-DQB1, CD82, STYK1,
RPS6KA2, SLC3A1, ULK4, DOCK2, RFC4, ARHGAP8, KIF18B, NRDE2, SYNPR, ITGB5, ZNF772, LINC00466, YTHDC1, MYH2, SEZ6L, TTC7A, GLIS3, DNAH12, IPCEF1, RAPGEF2, MGC27382, TNIP1, PTPRD, RAB39A, ADGB,
TMEM131L, XYLT1, CTNND2, SULF1, CDYL, TTLL9, BCAR3, EFCAB14, SYN3, IMMP2L, NMU, SMARCA4, BARX2, KIAA0930, NOP14, LOC100507377, SLC12A9, GRIN2A, RAB5B, ABCC8, FSTL4, GABRB1, HLA-DRA, HS1BP3, PPM1A,
SCHIP1, PARVB, ZNF585B, PAK5, PIK3IP1, TMEM132D, SOX5, NTNG1, PAX3, CA10, MYLK, ASTN2, FER1L6, TGFB1, DOCK10, RYR2, CPNE4, MYH4, CACNA2D1, TTC27, TNKS, LSM4, SORCS2, KALRN, FRMD4A,
LRRC4C, USP47, FSIP1, B4GALT1, SLC6A19, ADGRB3, LRRC3B, NTM, GABBR2, ZNF423, STK32A, ADORA1, HS3ST2, LOC100506023, COL5A3, ABCB10, PDE9A, POLI, CPM, TRPM3, LINC01194, FIG4, NR1D1, ABLIM1, PCDH15,
LRP1B, OR2C1, HPN, NDUFB7, RBFOX1, PINX1, DNMT3B, GNG4, GCK, SWI5, TMCO4, BEND5, SCNN1A, MTMR6, PPP2CA, GLB1L3, BEST1, FOXP1, PHACTR2, SORBS2, DAB1, ATP9A, LOC100506985, MTUS2, FSTL5,
SIRAL2, TMBIM4, SMC1B, CGN, GSTA4, ADCY9, LOC441204, DPY19L1P1, C1orf21, LBH, AKAP13, CACUL1, HS3ST4, MSRA, LAMA1, MTHFD1, PLXDC2, LAMC1, CDH11, AGGF1, FHIP2A, MPPED2, NECAB2, PKP1, OSMR,
ERC2, ERICH1, PTPRT, SLC25A21, CARM1, THBS4, CD28, DNER, EYA2, AUTS2, CREB5, ADCY2, RASSF2, CPVL, REPS1, C19orf38, CCDC140, ABCA1, ZEB1, GREM2, TMEM161B, HLA-F-AS1, MICAL2, CDH2, SLC6A5,
HERC2, STAT4, SGCZ, TMEM62, DMRT3, PIP5K1B, TMEM237, RBBP5, UBR3, NPAS3, LRMDA, IRF2, RBM18, ASIC2, KAT2B, PTPRR, ANLN, FAM149A, TRAF3IP3, UBASH3A, GRIN2B, ZSCAN31, LOC400794, HECW1, MEIS2,
MAPK10, SLC2A12, EIF3D, NCAM2, TACR3, LRRC28, GYS2, NIN, RABGAP1L, SBNO2, LOC100506664, CACNA1C, SCARB1, SLC45A2, SPTBN1, PI16, CNGB1, APBB2, SGCD, KMO, ENAH, TMEM140, RAB14, CYFIP2, GALNT10,
SBF1, GLI3, OXTR, ESR1, GLCCI1, HLA-DPB1, LRP2, CRHBP, SGSM1, DCBLD2, DCAF4, TSC1, CEP68, FILIP1, LRRC43, PDZD2, CIITA, CD55, ENPP5, AK8, ZFYVE1, DCDC2, C6, HACL2, RBM25,
MEIS1
